Organism: Saccharomyces cerevisiae S288C
Source: Alliance of Genome Resources disease annotations
Evidence codes: IEA electronic annotation; IMP mutant phenotype; ISS sequence or structural similarity

Associated genes (2):
- TEF1 (translation elongation factor EF-1 alpha): implicated, IMP PMID:38360885; ISS based on EEF1A2 (Hsa) PMID:38360885 | implicated via orthology, IEA based on EEF1A2 (Hsa)
- TEF2 (translation elongation factor EF-1 alpha): implicated, IMP PMID:38360885; ISS based on EEF1A2 (Hsa) PMID:32196822; ISS based on EEF1A2 (Hsa) PMID:38360885 | implicated via orthology, IEA based on EEF1A2 (Hsa)

Disease: developmental and epileptic encephalopathy 33
A developmental and epileptic encephalopathy characterized by onset in the first months of life of seizures and severe global developmental delay with impaired intellectual development and poor or absent speech that has material basis in heterozygous mutation in the EEF1A2 gene on chromosome 20q13.
Identifier: DOID:0080463
Synonyms: DEE33; early infantile epileptic encephalopathy 33; EIEE33
Parent terms: is a early infantile epileptic encephalopathy; is a autosomal dominant disease; is a developmental and epileptic encephalopathy
